antennal morphogenesis (GO:0048800)
Drosophila melanogaster, FlyEnrichr library GO Biological Process GeneRIF Predicted zscore

Set type: genes predicted for the term from their co-expression with genes already linked to it

Genes (86):
18w, ab, Acn, AGO1, aPKC, B-H1, br, Cad99C, chn, ci, Cirl, CtBP, dac, Dad, dally, Dlish, Dll, dlp, drl, ds, ec, EcR, ed, Eip75B, elav,
emc, en, Eph, esn, ewg, Fas3, fj, ft, fz, fz2, Gli, grh, grn, gukh, hbs, heph, hth, ihog, Inx2, Inx3, jing, kkv, Lar, mirr, N,
nkd, noc, Nrg, Nrx-IV, ogre, pk, PlexB, Psi, psq, pum, RhoGAPp190, rn, rols, rst, sano, sas, sd, sdk, Sema2b, Ser, shg, sinu, stan, Sxl, tara,
TBPH, Ten-a, TfAP-2, tkv, Toll-7, Tollo, trn, uif, wg, wnd, Wnt5
